microRNA set: meiotic spindle assembly (GO:0090306)
Species: Homo sapiens
Database: miEAA, GO Annotations indirect mature

microRNAs (55):
- hsa-miR-106a-5p
- hsa-miR-106b-5p
- hsa-miR-1227-3p
- hsa-miR-1306-5p
- hsa-miR-150-5p
- hsa-miR-17-5p
- hsa-miR-186-3p
- hsa-miR-1915-3p
- hsa-miR-1976
- hsa-miR-20a-5p
- hsa-miR-20b-5p
- hsa-miR-302a-3p
- hsa-miR-302b-3p
- hsa-miR-302c-3p
- hsa-miR-302d-3p
- hsa-miR-302e
- hsa-miR-3622a-5p
- hsa-miR-372-3p
- hsa-miR-373-3p
- hsa-miR-412-3p
- hsa-miR-4269
- hsa-miR-4279
- hsa-miR-4438
- hsa-miR-4715-3p
- hsa-miR-4722-3p
- hsa-miR-4726-3p
- hsa-miR-4731-5p
- hsa-miR-4740-3p
- hsa-miR-4772-3p
- hsa-miR-498-5p
- hsa-miR-5089-5p
- hsa-miR-512-3p
- hsa-miR-519d-3p
- hsa-miR-520a-3p
- hsa-miR-520b-3p
- hsa-miR-520c-3p
- hsa-miR-520d-3p
- hsa-miR-520e-3p
- hsa-miR-526b-3p
- hsa-miR-548az-5p
- hsa-miR-548t-5p
- hsa-miR-5589-5p
- hsa-miR-615-3p
- hsa-miR-619-5p
- hsa-miR-6504-3p
- hsa-miR-6506-5p
- hsa-miR-6715b-5p
- hsa-miR-6727-3p
- hsa-miR-6747-3p
- hsa-miR-6764-5p
- hsa-miR-6767-3p
- hsa-miR-6778-3p
- hsa-miR-6840-3p
- hsa-miR-7151-3p
- hsa-miR-93-5p
